Kinase: ILK (integrin linked kinase)
Species: Homo sapiens
Database: KEA3, Cheng.KSIN library
Content: kinase-substrate interactions compiled by Cheng and colleagues

Substrates (14):
PPP1R14C, NOC2L, PPP1R14A, PINX1, NACA, MYL12B, AKT1, EIF4A2, PPP1R14B, PDPK1, RIPK3, PRKACA, DDX20, CHEK1
